alpha-2A adrenergic receptor binding (GO:0031694)
Mus musculus, miEAA, GO Annotations indirect mature

microRNAs (6):
- mmu-miR-129-5p
- mmu-miR-133a-3p
- mmu-miR-181b-5p
- mmu-miR-34b-5p
- mmu-miR-511-5p
- mmu-miR-7b-5p
